utilization of carbon source: decreased (ethanol)
Saccharomyces cerevisiae S288C, Saccharomyces Genome Database phenotype annotations

Parent terms: is a utilization of carbon source: decreased

Genes whose perturbation gives this phenotype (13):
- IPL1 (aurora kinase): conditional, classical genetics, elevated temperature (34°C) PMID:22870406
- PET9 (ADP/ATP carrier protein PET9): null, homozygous diploid PMID:4232013
- ISC1 (inositol phosphosphingolipid phospholipase): null, classical genetics PMID:19179331
- SNF2 (SWI/SNF catalytic subunit SNF2): reduction of function, classical genetics PMID:8322516
- SYM1 (ethanol metabolism protein): reduction of function, classical genetics PMID:16582910
- ALD4 (aldehyde dehydrogenase (NADP(+)) ALD4): null, classical genetics, doubling time is 56 hours, versus 9.7 hours for wild type; mutant cells remain viable during incubat PMID:9675847; null, classical genetics PMID:11589696
- ETP1 (Etp1p): null, classical genetics PMID:19416103
- CBF2 (Cbf2p): conditional, classical genetics, elevated temperature (31°C) PMID:22870406
- ALD6 (aldehyde dehydrogenase (NADP(+)) ALD6): null, classical genetics PMID:9392076
- SIT4 (type 2A-related serine/threonine-protein phosphatase SIT4): null, classical genetics, respiratory growth defect on media containing ethanol PMID:29997346
- SWI3 (Swi3p): reduction of function, classical genetics PMID:8322516
- PIM1 (ATP-dependent Lon protease PIM1): null, classical genetics PMID:8146662
- SNF5 (Snf5p): reduction of function, classical genetics PMID:8322516
